Organism: Homo sapiens
Source: miEAA, GO Annotations indirect mature

microRNAs (27):
- hsa-miR-100-5p
- hsa-miR-10a-5p
- hsa-miR-122-5p
- hsa-miR-1281
- hsa-miR-197-3p
- hsa-miR-3155a
- hsa-miR-3155b
- hsa-miR-3160-5p
- hsa-miR-3187-3p
- hsa-miR-411-5p
- hsa-miR-4435
- hsa-miR-4524a-3p
- hsa-miR-4524b-3p
- hsa-miR-4701-5p
- hsa-miR-4714-3p
- hsa-miR-4716-5p
- hsa-miR-4755-3p
- hsa-miR-4778-3p
- hsa-miR-4781-3p
- hsa-miR-484
- hsa-miR-548s
- hsa-miR-588
- hsa-miR-6795-3p
- hsa-miR-6823-5p
- hsa-miR-6826-3p
- hsa-miR-6832-5p
- hsa-miR-6875-3p

microRNA set: amygdala development (GO:0021764)
